# lamin filament

Organism: Sus scrofa
Source: Gene Ontology annotations
Aspect: cellular component
Evidence codes: IBA biological aspect of ancestor; IEA electronic annotation

Any of a group of intermediate-filament proteins that form the fibrous matrix on the inner surface of the nuclear envelope. They are classified as lamins A, B and C.

Genes annotated directly (2):
- LMNB1 (lamin B1): located in, IEA
- LMNTD2 (lamin tail domain containing 2): is active in, IBA

Identifier: GO:0005638
Synonyms: type V intermediate filament
Parent terms: is a intermediate filament; part of nuclear lamina
